Organism: Homo sapiens
Source: Harmonizome dataset TargetScan Predicted Nonconserved microRNA Targets
Set type: microRNA
Association: target gene-microRNA associations predicted using nonconserved miRNA seed sequences
Measurement: association by computational motif search

Genes (544):
ZNF716, ZNF679, DYRK4, PTGER3, UBA6, MCEE, ARHGEF6, IMPA1, LUM, GTF3C3, FBXO4, C15orf32, BEAN1, OSBPL6, DERA, KIAA0586, PRSS12, SAMD13, ZNF479, HYAL4, ZSWIM2, UMPS, VDAC2, EFS, TIMM17A,
VPS13B, RTKN2, TMEM41B, FSIP1, CD59, ABCA6, MERTK, GOLGA5, ALG13, IKBIP, ADH6, KRTAP4-3, ZBP1, BMP2, CXCL11, SLAMF1, ZNF546, FZD10, PSMC2, BTBD3, PRR9, NAMPT, PTER, ZNF782, EYS,
SUPT20H, UNC13C, SLC12A1, MBL2, DCUN1D1, NHSL1, SMTNL2, TSPAN2, PELI1, SLC38A3, MMP12, MMP19, C17orf78, ATG4C, PRRC1, MICU3, CD36, SLC36A4, UBE2N, PRKAA1, SNX4, PLD5, HIVEP1, ZNF253, ABCB10,
RBM23, ZNF470, ASPH, ZNF713, TNFAIP6, NCOR1, EXOC6, LMO7, TMC8, CKAP2L, NME5, TAX1BP1, VWDE, TSHZ1, GNG10, DNAJC25-GNG10, PCDHB7, FBLN7, SLU7, MCM8, RMDN2, HK2, ARHGAP9, CCL11, SCAMP1,
PLEKHF2, NHSL3, C5orf24, PTPDC1, HLA-F, TBCE, TUBGCP5, BEND4, MYO5B, GORAB, SERPINB2, DNAJC25, BAGE, ADGRD1, TMED7-TICAM2, ESAM, CLEC7A, REEP4, MYO5C, OAT, HADHB, GPSM2, ELOA2, SLC25A36, PSMD12,
CHD9, HMGB2, NAPG, PRELID3A, LARP6, KCNH7, KCNH5, ZNF441, NRBP2, NMUR1, DBX2, LRRC59, TLR4, MAP3K12, NAPEPLD, GASK1B, CTBS, ZBTB18, CD1E, TCEA1, HTR1E, CSF2RB, PLA2R1, MMS22L, PPIL4,
HMGXB4, VPS29, CGRRF1, MTREX, DACH2, ABCD3, LRRC31, KIAA0825, IVL, ZNF608, TOP2A, HPS6, SPOPL, DAPK1, GPR12, EBLN1, PLEKHG2, CEP85L, CERKL, C1orf53, JTB, HUS1, PLPP1, BCORL1, TOB2,
SCN5A, FOXD4L4, BBS2, NRF1, MRPL57, ANKRD28, GDPD1, SH3BGRL2, TMEM108, SNCA, SCPEP1, SCN3A, NUFIP2, TGFBR2, ZNF684, TRPC6, LRRC2, BCDIN3D, PRRC2C, L3HYPDH, LYPLA1, ELK4, SFXN1, FOXD4L5, CAVIN2,
GIGYF2, PEX3, ZNF611, BRD10, TTLL7, LAMA4, ATXN7L1, LOC200726, KIT, C12orf75, RASSF8, ATP6V1G1, ZNF571, PLA2G4A, GEMIN2, BCL2L14, IL17D, SLK, VSTM4, EXOSC1, SPEF2, LPCAT2, RND1, PRR23A, APOOL,
TXLNB, HCN1, KLRC4, ZNF793, TRPV1, HS6ST2, FANCF, ADAM9, RABGAP1, MRS2, LRRIQ3, TAF1D, DNAAF4, CX3CR1, GTPBP2, DISC1, PLCL1, RMND5A, ERCC6L2, TEK, PIP5K1B, ANKRD13C, TANC1, GTF2B, TNFRSF10A,
SMIM9, NUGGC, TSEN15, SLC66A1LP, ZNF831, CEP44, SGO1, SLC39A8, CNTNAP4, CD1B, DYNC1LI1, SLC26A7, YME1L1, EWSR1, TRMT61B, ASAP2, MRPS14, MORC1, SLC30A5, SDHAF3, PRAG1, CDX1, ZIC5, SIKE1, ERMAP,
RUNX2, CFAP69, SUV39H2, TARDBP, TMEM242, IL18R1, IL6, SPAG1, WDR20, C3orf38, JRKL, INSYN2B, EXO5, OTUD4, DIXDC1, HDAC9, UTP25, MCM4, ZNF333, SERPINA10, SLC17A8, PPP3R1, ETFRF1, METAP1, C1QC,
SCAF11, CLCA2, ZNG1A, NEK7, CCSER1, ZNG1C, ZNG1E, SPDYE3, ZNG1B, SPDYE6, P3H4, NR3C1, CYP1A2, ZNG1F, HNRNPU, ZNF614, BMI1, TTC19, CENPE, ZNF273, KIF14, SLC4A7, POT1, TRUB1, SLC37A3,
MYOCD, SLC22A4, PRDM1, IKZF4, PNO1, USP53, TBC1D32, CCDC71L, GABRR1, FEZF2, PDCD2, TFPI, P2RY14, COMMD3-BMI1, PECAM1, C5orf15, NLRP14, RAPGEF4, DUSP4, AUH, SPRYD7, UTP23, SPCS3, DOK6, WWP1,
COQ10A, MAP9, ARL17A, ADAMTS9, SLC22A15, PTP4A1, OR11A1, BAZ2B, RSF1, SPDYE1, SLC4A8, KDM4C, MYBL1, SPDYE5, ZNF711, ETV3, PDLIM3, DENR, NELL1, MYF5, TK2, PIK3R1, CRIPT, FAM229B, CXCL9,
ZNF813, SLC35G1, NR2F2, FGF7, TMEM87A, RXRB, YIPF4, DENND1B, ZNF254, RAG2, PRKCD, NUP43, FZD6, FAM216B, ANKRD34B, SNAPC1, XRN1, CCT4, CHORDC1, NDUFS1, USP45, TAP2, FBXL14, NLRP8, ZNF606,
FANCL, ARSK, SRP72, ZNF655, CEP126, SLC18B1, SUMO3, FGF9, PSMA8, VENTX, TMEM178B, CYP2U1, ZNF202, AJUBA, ZNF136, ARHGAP29, VEPH1, IGFBP1, NETO1, PDE6A, RPL37, LOX, TRIM33, GABRG1, KLHL23,
SFRP2, PHOSPHO2-KLHL23, PWWP2A, EPCAM, ESYT2, ABCC4, ABCC2, IL17RB, BMP2K, DMXL1, FBXO47, SHE, ODR4, ZBTB41, ZNF75D, C1orf52, GPM6A, NR5A2, EPHA1, OPN5, PAQR8, HTR7, VIRMA, VSNL1, ZNF229,
MALT1, PWWP3B, NDST3, NKAIN2, SC5D, MTBP, SCD, E2F8, MANEA, GABRA6, HOOK3, CYGB, DCDC2, GOLGA4, RBAK, EIF2A, COMMD2, TM2D3, SMAD1, MAP3K8, PTHLH, FHOD3, SMC4, TTF1, TRMT1L,
SDCCAG8, SCCPDH, IFT57, LYPLAL1, CLTRN, KIAA1586, KDM4B, RSPH4A, OR51E2, STIP1, HDAC8, PAPSS2, NOL3, NME8, MARCHF7, NUFIP1, DEFB106A, DEFB106B, SDE2, GPR22, KIN, LMO3, PCDHB12, USF3, BCLAF3,
SLAIN2, MPPE1, GPR180, MGAT2, URB2, DTL, ZNF829, RHPN2, NAA25, AOX1, RFTN2, ATF1, ESYT3, POPDC1, RPAP2, AZIN1, TMED5, PRSS23, DOCK4, FYRD1, CCDC144A, KCNJ3, CACNA1I, CTLA4, SLC16A12,
BEX4, CLVS1, XKR6, HAUS1, DZIP1L, MYADM, POLR2K, TCEAL7, EIF4ENIF1, OTULINL, NR4A2, ITPRID2, P2RY13, ASCL4, CLDN1, NEDD9, HMGN5, RAB39B, AK2

Gene list: hsa-miR-3924
Link: http://www.targetscan.org/cgi-bin/targetscan/vert_70/targetscan.cgi?mirg=hsa-miR-3924
